Set: Breast T-47D BTO:0001248 T47D NCI60
Species: Homo sapiens
Database: Enrichr library ProteomicsDB 2020
Set type: proteins with high abundance in a cell line or tissue by mass spectrometry
Resource: https://www.proteomicsdb.org/

Genes (303):
KRT19, SNCG, MIER3, VPS26B, CNOT12, EXPH5, TTC21B, WIPI1, CPEB4, TRPS1, BKGD, DCAF6, EPS8L2, ADAT1, EPC1, HSPB8, STYX, MED13L, ANAPC16, LMTK2, PLA2G15, PCGF3, TOR2A, PPP4R2, EEIG1,
SCRN3, IFT172, TBC1D23, CRABP2, CUEDC1, GTF2A1, STXBP4, TSEN15, NKIRAS2, DNAL1, LARP6, PTGES3, MOCS3, ZER1, SACK1H, BARD1, DDAH2, WDR55, RBP7, PPP1R13B, CIRBP, PBLD, WDR45B, PHF21A, CRIP2,
ZFYVE21, SGSM3, HCFC2, EFHD1, SEC13, REST, USP13, SHMT1, MPLKIP, FAM50A, EVI5, ATP6V1E1, TTC12, NDRG3, PGAM1, IGFBP5, GOLGA1, PSMD2, AP5S1, MVK, MYO5C, LMCD1, TSTD1, ANXA9, NSFL1C,
ACBD7, RBM23, EPM2AIP1, ADK, ZHX3, TXNDC17, SEPTIN9, PTPRF, TNRC18, MAPDA, PNMA1, PACSIN3, NDEL1, SNAP47, MED31, CLEC3B, PLXNA2, NBEAL1, FAM120C, NTAN1, KCTD3, DOHH, GRHL2, KRT8, KDM1B,
GTF2IRD1, JMJD7, BOLA2B, CORO1B, PDXDC1, SENP2, FHL2, CSPP1, TP53I3, AKR1B1, MAPK13, FYCO1, GAB1, MAPT, PFKFB3, SYAP1, NHERF1, CDV3, SPA17, RAB3IP, PATJ, ARHGEF17, FMN1, WWC3, GALK1,
MDK, EIF2S3, NFIA, UBQLN4, HDDC3, INTS15, TBX3, CTSD, RPS6KC1, OTUB1, ANKRD16, CCDC6, ZBTB2, GOT1, TRERF1, EPS8L1, TJP3, CDK5RAP2, EFEMP1, TOM1L1, DLG5, TUFT1, PHAF1, MED19, PYGO2,
ECT2, TMSB4X, PAK2, METTL2A, AHNAK, PIP4K2C, AMOTL2, TRIM3, NFATC2IP, SSH3, RBBP7, SATB1, PRDM10, FBXO9, AKR1B10, GNS, FCER1G, KDM6A, SUFU, MTCL2, YPEL5, BCOR, PXK, SCIN, CKS1B,
PPIP5K1, LRRC58, FBXO11, ANAPC13, SAR1B, MED29, FAAP100, DYNC2I2, IFT20, PYCR3, COIL, ANKRD54, SENP6, PAFAH1B3, KBTBD4, CLINT1, AS3MT, AP5B1, SGK3, HSBP1, KIAA1191, GGCT, FOXA1, DLG1, RNF7,
COASY, SPTBN2, BAIAP2, SMYD2, VPS13B, EIF4A2, NAGLU, PACSIN1, HNRNPA1, LRRK1, IFT81, KRT23, GAMT, PHC3, TAF10, ARB2A, LATS1, DCAF8, PUS3, UBXN2B, COMMD5, TCEA3, TRIP11, ZNF385A, CASZ1,
MEA1, CBFA2T2, PARD6B, SNX14, SEMA3C, MTHFSD, ITGB8, AP4S1, NABP2, NBR1, YTHDF3, ARL3, PEBP1, RB1CC1, CUEDC2, FKBP4, POLR2D, LYST, CRIP1, LACTB2, NUDT12, DCAF7, FKBPL, USP54, DCAF5,
CCDC85C, TRAPPC6A, TPCN1, RBSN, EIF2AK1, MANSC1, ARHGAP35, GGNBP2, PTP4A2, AGR2, FBXO28, RAD23B, PCGF5, TP53, CLIC3, MPP7, PPM1H, PDPK1, RBM4, GSTM3, TPRN, DSTN, CXCL12, SEPTIN8, MED7,
ICA1, ATP6V1F, CAP2, UBE3B, ARHGEF5, SREBF2, HNRNPA3, PRKAG2, EIF2S1, SSH2, UAP1L1, ZNF703, GFUS, ZNHIT2, PCBP2, EIF4H, PHF12, PPIA, NOL3, TNRC6C, BAZ1A, HEXIM2, HID1, ARHGAP39, FPGT,
ESRP2, GOLGA4, POLL
